# chronic fatigue syndrome

Organism: Homo sapiens
Source: Harmonizome dataset GWASdb SNP-Disease Associations
Set type: disease
Association: gene-disease associations by manual GWAS curation
Measurement: genetic association by data aggregation from genome-wide association and other genetic association studies

A syndrome that involves prolonged and severe tiredness or weariness that is unrelated to exertion, is not relieved by rest and for a minimum of six months and is not directly caused by other conditions. (Human Disease Ontology, DOID_8544)

Genes (33):
- GRIK2 (glutamate ionotropic receptor kainate type subunit 2)
- PPFIBP1 (PPFIB scaffold protein 1)
- LILRB4 (leukocyte immunoglobulin like receptor B4)
- NLRP13 (NLR family pyrin domain containing 13)
- GRIN2B (glutamate ionotropic receptor NMDA type subunit 2B)
- LINC00309 (long independently transcribed non-coding RNA 309)
- HS6ST3 (heparan sulfate 6-O-sulfotransferase 3)
- CFL1P1 (cofilin 1 pseudogene 1)
- KCNJ6 (potassium inwardly rectifying channel subfamily J member 6)
- TECTB (tectorin beta)
- KRT33A (keratin 33A)
- OTOG (otogelin)
- CLYBL (citramalyl-CoA lyase)
- LINC02389 (long independently transcribed non-coding RNA 2389)
- RASGRF2 (Ras protein specific guanine nucleotide releasing factor 2)
- DTX4 (deltex E3 ubiquitin ligase 4)
- MIR205HG (MIR205 host gene)
- MSH3 (mutS homolog 3)
- AFAP1 (actin filament associated protein 1)
- FBXO42 (F-box protein 42)
- FRA10AC1 (FRA10A associated CGG repeat 1)
- MTAP (methylthioadenosine phosphorylase)
- NPAS2 (neuronal PAS domain protein 2)
- PIP5K1B (phosphatidylinositol-4-phosphate 5-kinase type 1 beta)
- NLRP11 (NLR family pyrin domain containing 11)
- SIX6 (SIX homeobox 6)
- KLHL32 (kelch like family member 32)
- SEM1 (SEM1 26S proteasome subunit)
- RNLS (renalase, FAD dependent amine oxidase)
- MAGI3 (membrane associated guanylate kinase, WW and PDZ domain containing 3)
- SCN8A (sodium voltage-gated channel alpha subunit 8)
- TCERG1 (transcription elongation regulator 1)
- ARHGAP20 (Rho GTPase activating protein 20)

Link: http://jjwanglab.org/gwasdb/gwasdb2/gwasdb2/go_trait/DOID:8544
